# GO0006266 dna ligation

Organism: Mus musculus
Source: miEAA, miRWalk GO mature

microRNAs (2):
mmu-miR-124-3p, mmu-miR-30e-5p
